Organism: Rattus norvegicus
Source: Rat Genome Database disease ontology annotations
Evidence codes: ISO sequence orthology

Genes annotated directly (1):
- Pax9 (paired box 9): ISO from CTD; ISO from OMIM; ISO from ClinVar PMID:12605438

Disease: Selective Tooth Agenesis 3
Identifier: DOID:9007839
Synonyms: Hypodontia-Oligodontia 3; STHAG3
Parent terms: is a tooth agenesis
